PD145395
Homo sapiens, Probes & Drugs

Targets (4):
- BRD2 (bromodomain containing 2): biochemical pActivity 6.56
- BRD3 (bromodomain containing 3): biochemical pActivity 6.92
- BRD4 (bromodomain containing 4): biochemical pActivity 6.82
- BRDT (bromodomain testis associated): biochemical pActivity 7.17
